Gene list: Human Exc L3-5 FEZF2 LINC01107
Species: Homo sapiens
Database: Enrichr library Allen Brain Atlas 10x scRNA 2021
Set type: marker genes of a cell type
Resource: https://portal.brain-map.org/

Up-regulated or higher (1687):
CPSF2, MX1, VASH1, LINC01252, URM1, ACTN4, LOC102724780, NBN, CSNK1G2, RNF2, LOC105376987, MRPS7, SHC2, ZNF160, LOC105372321, TBC1D14, NF2, NUDCD1, DNTTIP1, ACIN1, PMS2P4, EDNRB, WASHC5, THUMPD3-AS1, RAB14,
SDAD1, ZNG1F, ASCC2, C1orf56, KY, QTRT1, UBE2V2, SETD3, EIF2B3, STX1B, MALAT1, HYDIN, FHIP2A, OSTM1, DCAF1, SAXO2, DNHD1, KCNQ1, ADAMTS10, TIMM23B, DIAPH1, RTF1, TIGD7, DYNLT1, TRDMT1,
UNC119, CCDC25, MORN1, CCM2, ILK, PAQR8, POLR1D, ANO8, MSL1, CUBN, CCDC175, RIMOC1, TAS2R10, RAB8B, TRIQK, COPG2, ACSS2, FMNL1, FAHD2A, GBE1, TIMM44, LINC00158, FAM76B, LOC105370556, VPS37A,
NDUFV1, COQ2, FASTK, RABEPK, FTCD, CYTH1, HDLBP, COQ9, LOC284581, RBIS, PDE6B, KREMEN1, MRS2, ELL, PYROXD1, GDI2, ATPAF1, UBE2E1, FBXW5, NUP210, GANAB, ATP10D, GSTK1, TMEM62, SIN3B,
SPRTN, PMM2, ZNF438, PPP1R12C, TRIM52, ZNF286A, WDR91, RABL6, ZNF333, CCDC191, ATP5MC1, ULK1, CCS, PLEKHD1, LOC102546294, PGAP2, DNAH1, ZNF343, INSL6, SPPL2A, SPCS2, ZRSR2, PEBP4, DLD, RPF2,
STARD3NL, FERRY3, ASB7, SNRPA1, CHIC2, KCNA2, PSMD5, LOC105374319, BBLN, G3BP1, NAA38, LOC100506860, USP16, RGPD6, LOC105378419, NPIPA5, POT1, LINC00673, STK3, LOC105374650, ATXN2L, NPLOC4, LOC100130207, CPSF1, UBN1,
XPC, TRMT44, LOC105375201, DCTN1, AGBL3, PCDH11Y, CORO1C, PPARD, COPS5, ARFIP1, RNF14, COPS4, TMEM161B, LOC105379235, IQCH, TFB1M, CSRNP2, TDP1, XYLB, LOC105374676, RNASEH2B, CAMLG, PPFIA4, CFAP263, NAE1,
TMEM161A, HIPK3, KLHL28, MCF2, BAAT, UBAC1, ITIH4, TRIM22, UGGT1, LOC101927400, SIRT3, MIR22HG, LIMK1, PTGR3, ENOX2, RTCA, ZNF224, SYNRG, LOC100287290, MYL6, SSH1, GTF3A, SYNGAP1, HEATR5A, RAB37,
MROH8, ZFP2, GATAD2A, RSRC2, CALCOCO1, TBCE, DRC9, GP6, TCTN2, MRPS5, IRF2, EIF2D, GPR135, KRTAP5-AS1, PRPF18, EEF1DP3, LOC105372310, TTBK1, STK35, LOC100506753, ZFAT, C19orf47, C6orf163, KIN, ACAT1,
ATPSCKMT, VSTM2L, DHX32, TMEM74B, ZMYM3, ENY2, LOC105372421, FAM66B, ALOX12-AS1, DRAP1, GGA1, CRELD1, ELP3, POLR3A, AAGAB, GSTCD, EIF2AK4, FBXO38, ARHGAP17, NBPF12, EFCAB5, DDIT3, WDR12, ABCD3, SRD5A1,
GLOD4, KIF3B, FBXO36, ATP6V0A2, P3H3, KRCC1, BPHL, CAPRIN1, HEXB, TOB2, GRB14, HYLS1, PEX2, PRKAA1, ZMYM6, RIMKLA, RFNG, CDK7, RAMP1, ZNF140, LOC101930114, CCDC12, LOC105369825, MRPL48, LOC105378824,
SHARPIN, LOC101927579, SIRT5, MLEC, POLR3F, LOC102724643, CYYR1-AS1, CRISPLD1, ROGDI, MGC72080, ATP5MG, GREM2, RBM41, FHIP2B, SPEG, ABCB9, VIPAS39, SLC39A14, PPWD1, MAB21L3, WDR35, ZSCAN23, MIOS, ZNF197, PINX1,
PARGP1, MTMR4, STAT2, BANP, FAM53B, PSMA5, PIN1, OVGP1, MED31, CAPN15, WDR5, LOC105379329, CCZ1B, LINC03124, ARID3A, SNRNP48, CPEB1-AS1, SIRT2, SCARA3, SEC24C, HEATR4, AZIN1, TRMT10B, CEP85, PARP16,
PLEKHM1, PHKA2, LOC102724623, LOC105369890, LOC105376059, USP4, LMBR1L, PPTC7, FAM219B, GATC, LOC102724923, LMLN, WDR20, CASP3, KLHL22, ARHGEF33, NFKBIZ, LPCAT3, AMZ2P1, SWT1, HDAC2, INPP1, SSR1, GNE, BET1,
PXDNL, CRCP, RALB, LOC283856, DGAT1, LRRC40, GTF2IRD1, DPH3, ZC3H12C, LINC01473, GIPC1, POMGNT1, LOC105371220, LYG2, UBE2Q1, WDR73, PLOD3, ZNF700, WAPL, LOC100506403, METTL14, RMND5B, FBF1, CACNG7, INA,
LOC105378157, LINC03122, GOSR2, CCDC43, JDP2, CNPY2, COPS9, BCR, PRMT1, SNX30, HADHB, TENT4B, GCSH, ZNF507, SPPL2B, ENTPD7, KYAT1, SIN3A, PROS1, UEVLD, PCSK7, BBS1, ABCD4, OGFR, SMIM8,
IGF2R, LOC101928307, NFXL1, BFAR, DDX60L, SHFL, BANF1, ILRUN, ARPC5L, EIF1B-AS1, ODF2, VAT1L, CARF, CBLL1, ARNT, WARS1, NIPSNAP2, SDHAP1, ANXA4, PDCD5, BCLAF3, SLC7A6, LOC105371130, LRRC37B, UPF3B,
C1orf52, RWDD1, RMC1, MRPS25, LOC105374494, PRKCSH, COPS2, SDHA, SNX16, CPSF4, SNRPC, GDAP2, LOC101928981, CYP2R1, POP1, NDUFB3, RAVER2, RRP8, LRRC9, MCEE, SLC25A28, RPS27L, PISD, SLC45A4, LOC105378792,
SLC25A40, B3GAT1-DT, LOC101927268, LOC101928451, MTF1, RCL1, HSDL2, DNAJB12, POC1B, GOLGA3, TRAPPC10, LOC101929709, HERC2P2, LINS1, AFG3L1P, ANKRD26P3, ERI2, SHLD1, SLC22A15, DCTN6, ATP6AP1L, ADAMTSL3, LOC101927151, EPHB2, LARS2,
MRRF, FOXG1, FBXW8, PRKAB2, FIGNL1, MDM2, EML2, PKD1P6, OCRL, MTIF3, OTULIN, URGCP, SNRNP40, RIPOR1, FBXW2, DNAJC15, OSBPL2, LAS1L, FLOT1, SNHG7, KCTD9, SLC27A4, LOC101928524, RARS1, GIGYF1,
LOC653602, ZNF347, LOC100996761, PARVB, OTUB1, PRORP, CDK5RAP1, CDR2, AKIRIN1, MIATNB, WDR18, ICE2, IFT81, ZSCAN25, WIPI1, ACAD8, IDH1, NUDT5, LOC101928020, CDKL3, POLR2H, C1orf122, RNF34, DNAJC24, IST1,
SLC26A8, LOC105371427, INTS8, AP3M1, MRPL34, TPP1, ZNF7, PSMC6, CLNS1A, STK40, LOC105376405, TMEM231, ANKS3, PRPS2, MTMR8, DPY19L2P2, LOC100996732, DAZAP1, POLR2C, PSMB7, DENND10, ZNF717, FAM162A, ERICH1, TPTEP2-CSNK1E,
RSPH4A, LOC105369438, PGD, IER5L, CC2D2A, LOC105370144, RAB11B, ZNF141, MED17, CEP295, PPAT, HNRNPL, SLC16A14, KAT8, AK9, DNAI1, ZFP37, LOC100132167, TRMT1L, TLE1, ARMCX3, APEX1, SMPD3, EFCAB6, ATF7,
CFAP54, SMARCAL1, PMS2P5, NCBP2, POLR2J3, HNRNPM, CIAPIN1, SELENOS, SACM1L, SLC35E3, LOC101927619, VPS33A, LOC102724934, MMP25-AS1, ZNF682, SSBP4, ESR2, TXNL4A, PDC, GDAP1L1, PLEC, LOC101929064, ELAVL1, LOC100506127, USP10,
SPNS1, RNF20, ATG16L2, MRPL3, IDI1, FAHD2CP, ABCA17P, IFT54, COTL1, TMEM44, ARHGAP15, LOC105377202, LYPLA1, TBC1D9B, SS18L2, EPDR1, UBAP1L, CGRRF1, EFTUD2, FLVCR1, PI4K2B, BTBD1, RMND1, CDC25B, TEFM,
MARK4, VAMP1, TSEN2, STAM2, DZANK1, RP9P, SLC22A14, MPZL1, MED19, KRT10, CTSL, ARL14EP, ANXA6, WWC1, PILRA, LOC105377509, C6orf89, YTHDF3, RING1, PHC1, PPID, NCR3LG1, PRIMPOL, GOSR1, LINC02210-CRHR1,
RBM45, EFL1, POLR1HASP, RGS11, PFDN5, GK, ATP8B2, DNAI7, CFAP251, YJU2B, DPF1, TBC1D31, LOC285692, SEPTIN6, TECR, RNF207, EDRF1, RBMX, LOC105371068, WAC-AS1, RSAD2, CHP1, MRE11, TPST2, PAPPA,
CGGBP1, UBE2G1, PRR3, BBS2, FBXO16, JHY, PRDM10, PSD, IDE, ZNF713, SLC11A2, BHLHE40, IRS2, PUS7, PGP, RPRD1B, MCM9, ACBD3, CCNDBP1, ARHGEF10, LOC101930026, ATAD3B, GYG2, KIAA2013, CYP1B1-AS1,
REX1BD, TMED8, UBXN7, CLCN7, FPGT-TNNI3K, LASP1NB, ITGA7, NYAP1, INTS4P2, ZBTB1, CDC7, TEF, ERMARD, CEP162, CEP164, ACO1, RPP30, CEP152, YY1AP1, DGCR8, DPH7, CDC37, LYRM7, LOC105370563, TOMM70,
SLAIN2, ANKRD29, AZIN2, CPO, MTRR, ZFR2, ZNF169, LOC105376844, SPAG5-AS1, PIN4, PPIH, VEGFA, MBD2, FAM151B, CDK5RAP3, NDUFAF5, MCCC2, LOC105375666, GPR162, PUS10, STK24, ITGA9-AS1, UPF2, CARS1, KNDC1,
PPP2R3C, LARP6, TBC1D20, BTNL9, REXO2, BCL2L13, NUCB2, TYW1B, LOC105372874, ARMH1, DNAJC17, THAP12, HEATR1, SZT2, ALMS1P1, SNX6, COX10, MSANTD2, TAPT1, ZNF302, SHLD2, LOC105373725, FAM219A, ADAM20, RPL32P3,
TMEM14B, TGFBRAP1, LOC105373568, SCAF4, LOC105375434, ZNF253, AP4M1, RHBDD1, LOC102724530, RRAGB, JRK, NIPSNAP1, KIF27, ASPSCR1, KAT2A, AVEN, ZFAND6, CEBPG, BRAT1, HEXD, SPAG6, FAM229B, TDG, POLR3C, DUT,
UNKL, FAM133B, API5, H2AZ2, RAB31, POLR1A, SEC61A1, STX17, ECHS1, SRPK1, PARP2, LARP4, METAP1D, MAD1L1, NBPF11, HADHA, LOC105376253, SULF2, CC2D1A, LOC101927759, SPAST, RCOR1, CTNNA1, RAB22A, MELTF-AS1,
THEM4, NRDE2, MAMDC2, BBS4, LOC105374814, GLT1D1, YPEL5, RORA-AS1, KANSL3, ABCA11P, RANBP10, CHFR, NSRP1, LOC105369208, FAM66D, MIR7-3HG, ATPAF2, MIPEP, MTLN, NHLRC3, CARD19, FDPS, TRMT2B, POMT2, INTU,
GAS6, LOC105373218, LOC105378763, ATP5ME, ZNF75A, REL, NAA60, EPHA10, WDR25, NELFCD, DPY19L2P4, PEPD, BIVM, VPS39, EDC3, TLK2, CCNG1, PIK3C2B, RAD52, NSA2, USP8, TMEM254, NMD3, LOC105370163, RSPH3,
GCLM, HSPD1, TTC21A, ZFYVE27, ANKDD1A, CRIPAK, CWC22, ZFAS1, RBFA, GLB1L3, SDCBP, SKIC8, ANAPC4, DCTN2, ITPRID2, LOC100996724, ARMC3, ZNF146, RALY, MSS51, CIAO1, FAM149B1, ZNF202, ZDHHC15, INIP,
NAT9, YPEL4, NOP58, MAPRE3, LOC101060254, ZCWPW2, LOC105369669, LOC101929959, JAZF1-AS1, LOC730100, SQSTM1, KDM5C, ZNF326, BIRC6-AS2, EIF2AK3, NPC1, SPMIP6, SLC29A2, MPHOSPH6, TRIM13, POLDIP2, SHQ1, ZC3H15, VKORC1L1, ARHGEF2,
RWDD2A, PPP4R1, DARS1, ADCY3, MADD, DPP9, PAXIP1, ZNF814, MPP1, KAT14, LYPLAL1, NUP214, BAZ1B, ZDHHC11, PDCD6IPP2, TMEM120B, MKNK1, AMD1, TMTC4, CCDC174, MAK, LOC100506974, GPS2, DIPK2A, CDC42BPB,
LOC101929570, LHPP, MAGEF1, MRPS16, DGLUCY, LGALS8, ABCD2, WBP2NL, B3GAT1, BAG2, PEX13, LOC100996723, KDM2B, POU6F1, RHOQ, CYP2U1, GALT, SDHAP3, ABHD12, DCTN4, PGBD1, PRKAG2-AS1, ZC3H7A, LOC105375236, MTIF2,
RNF152, LOC643339, ZNF260, PRDM4, LOC105369168, VTA1, PPP4R2, ZNF583, ASB8, GPCPD1, LINC00240, MAPDA, RRP1B, INTS12, DDX19A, LOC105376425, NFYC, LOC105370133, SYCP3, YARS1, FAM131A, HRH3, P3H2-AS1, RPGR, TUBA8,
LOC105379193, ABCA7, LOC100507530, DCUN1D2, DUS1L, MECR, GSDME, NSUN2, TXNL1, CYP20A1, LOC100288798, CALU, MTFR1, DHX35, LOC102723658, RBCK1, EGF, LINC03022, SETD4, DNAJB1, SLC37A1, GTF2A2, ADCY10, ZC3HC1, RTF2,
MRPS27, KCNN1, LOC105372734, BBOF1, PSMF1, TDRP, CHCHD6, RUFY1, NUDCD2, HARS1, MFAP3L, TBPL1, ABCB7, BBS5, ZNF430, IQCK, METTL6, DTX3, LOC105373489, SLC25A37, LIN54, SLC25A53, LOC105376956, CENPW, ACADVL,
BLMH, AKAP8, PLXDC1, EGLN1, NOL12, ARFGAP3, LOC105374503, LRIG2, POMGNT2, MRPL22, WTAP, RAP2C-AS1, LOC100130357, DPY19L3, CRYZL1, DCLRE1C, FIRRM, QRSL1, PIH1D1, AQR, LOC105376070, SLC30A7, INTS4, LTBP3, LOC105378663,
PLEKHA8, ZBTB25, DROSHA, SEC22B, BRSK1, TVP23B, CPQ, DCAF7, IAH1, RABL2B, MAP3K3, NIPA1, MAN2C1, SUCLG2-DT, RNPEP, MTMR14, GRSF1, ZC3H7B, DNM2, CASC2, NDUFV2, STAG3L5P-PVRIG2P-PILRB, TMOD3, BNIP2, NAT14,
FAN1, LOC101926935, RC3H2, TMEM168, LOC105372003, SPDYE3, LOC100506944, SLC30A6, COA5, RPUSD3, COG3, LTO1, RHBDL2, PHF8, BAZ2A, MRPS28, PGGT1B, SEC61B, DHRSX, SPTSSB, LOC285500, ZNF487, RNF185, AP1B1, FBXO8,
LOC102724676, ISCA1, DNAAF5, DHX57, DHX33, LOC105378941, PTAR1, ZNF439, METTL24, GSDMB, CTDSP2, SLC15A4, HDAC6, CCDC146, ZNF415, LOC105375967, ZNG1C, ANKRD42, SH3RF1, OXTR, CPPED1, ZNF516, NDUFA8, SLK, LOC101930091,
CCDC192, SCYL1, DVL3, ZFHX2, MKKS, DNAJC7, MTERF3, BCCIP, RBSN, CKMT1B, ADAM9, PKN2-AS1, TUT7, LINC02693, UNC45A, RXYLT1, ACP6, WDR44, SLC44A2, TMEM150C, NPHP4, IL12A-AS1, STN1, ATP5F1C, LOC101927435,
KLHDC1, LINC01106, LOC102723381, PAAF1, JAKMIP3, IP6K2, SMARCD1, ARL13B, CYP7B1, ERCC4, GNAI3, C5orf22, LOC105375631, CXorf38, PDK2, DHDDS, RHBDD3, MYO18A, ZNF767P, ZNF346, MED9, AGK, LOC102724050, PCGF3, DBF4B,
ARL17A, CASP2, OTUD3, SNX29, TIMM9, CLINT1, BMS1, COQ3, LOC101928678, STMP1, LOC100130691, ANGEL1, CEP104, TSEN54, SPMIP2, DSE, MRPS9, NAA40, ANKRD16, CYP46A1, CEP57L1, CCZ1, GUCA1B, MARK2, CFAP119,
PSPH, ARL16, FMO5, PSMD11, LOC105371192, PIGQ, ARHGAP35, GSS, ARSA, SEZ6L2, DCP1A, CCT6A2P, TENT4A, RAE1, PITRM1, ZNF189, USP46, PDHA1, LTBP4, LOC105373194, PMS2P1, ELAC2, INTS9, CDKL2, ECHDC1,
CHD1L, EXOSC7, XRRA1, PXYLP1, CYB5B, MIER3, VPS26C, AZI2, IFT56, TRABD, ZFP90, EPM2A, CRK, TIMM23, ARHGAP39, FANK1, HNRNPF, COA8, ZDHHC7, LOC105374789, RNF168, ERGIC2, SLC38A7, GFRA1, SMURF2,
SLC39A9, MAFG, LOC102724790, RNF10, GFM2, SERPINB9, ERCC3, ALDH18A1, DCT, ZNF175, LOC102725112, UQCRB, TSEN15, RTN4IP1, RASSF5, PDZD7, ZDHHC3, CCDC125, LOC101927756, RPS6KL1, PKDCC, CD2AP, PRPF39, FRMD8, GOLGA6L9,
PRSS23, CHD8, TAF3, MIR9-1HG, GTF2H5, MFAP3, NPIPA1, ALG12, STK11IP, SPSB4, MOB1B, ZDHHC13, DNAI4, NFIC, PARL, ANXA8, PRMT9, TNRC18, MOAP1, LIN52, SREBF1, ELOA-AS1, DIS3L, ENTREP3, IGBP1,
ANKRD46, CDC16, DRC11, PPIEL, BORCS5, MTRF1L, NRBP2, IQCE, IPPK, PNMA3, PCID2, ARRB1, VAPB, RPA1, TSNARE1, NSUN3, OGFOD1, MRPS21, FGF5, GABPB2, ZCCHC8, CS, NNT-AS1, CTNNBL1, EIF3M,
SLC71A1, PTPN23, ASH2L, RUSF1, ECHDC2, ADAMTS2, VWA5B2, MID2, CIPC, INO80C, PPP1R7, LOC105373866, EMX1, SFXN3, ABHD17B, SEC61A2, DENR, DNAJC5, FXN, TMED5, CPT1C, CASP8AP2, FLAD1, MAP1A, ZNF692,
LANCL2, PLBD2, XPNPEP1, FZD6, EYS, CDC42SE1, DNAJB4, MEG8, TBC1D30, LOC100506124, NTAN1, NDC1, ATP6V0E1, RFC5, FAM193B, SPTLC1, TRAPPC2, ASAP3, AP3D1, TRAPPC11, LOC105379165, ATP6V1E1, POLR3B, MOK, GAS2L1,
ZC3H8, FAM162B, PTCHD1, CIMIP5, C2orf72, MAN2A2, SMIM17, APBB3, OTUD6B-AS1, CTTNBP2NL, NCBP3, TTL, PTGR1, KDM4A, ZNF410, ZNF594, TTC7A, GFOD2, INPP5B, CLYBL, BRD1, RNF128, PRH1-PRR4, ILKAP, MRNIP,
STK36, CAAP1, AARS1, NARS1, PTPDC1, ABCC10, LOC105375724, CAPN1, PHAF1, ZNF547, C2CD2, RNF169, NAT10, SLC9A8, DDX50, CCDC149, IFT140, FBH1, VPS52, SIAH1, LIN28B, TMEM175, LOC100507460, LOC102723694, GMPS,
CNOT10, UBE2J2, SLC25A17, EIPR1, ZNF737, EIF4E3, MLF1, OR51B5, ANKMY1, CMPK1, ALDH1L2, PLAA, LOC105375254, TET2-AS1, ZNF875, GPHRA, ZNF766, SRSF1, OMA1, CYB5R1, TMEM138, FGF9, SLC10A7, LOC101929285, PSTK,
TSTD2, TSPOAP1, SEC31B, DPYS, SLC25A32, MRPS31, BIN1, PUDP, PDSS1, IFT88, DDX46, SUPV3L1, FAM161A, LOC102724057, RPAIN, ZNF81, PRPSAP1, LIG4, BIN3, NXPE3, NFU1, HAT1, AGAP6, ZNF557, PHF11,
DLG4, MTHFD1, ATF6B, TRIP4, XPNPEP3, PSMD6, LOC105377450, SNAP47, RAB10, SLC9D1, PRELID3A, ZC4H2, RBM28, FSIP1, MZF1, MPV17, ZNHIT6, DYSF, LOC155060, SRGAP2-AS1, LOC101928923, KLHL20, TMEM141, PARG, LOC101929147,
TWSG1, PROSER1, ARHGAP27P1, CUTALP, FAM76A, ME2, C4orf33, ACOT8, LOC105378358, METTL21EP, R3HCC1L, TDRD6, ADAM19, NFATC2IP, HDAC3, MRPL39, ZNF721, ZNF391, EIF2S2, SMIM7, DAB2IP, MCMBP, IMPDH1, SLC35E2B, SRI,
HBP1, SRA1, ATIC, TMEM63C, ELMOD2, B9D1, SDHB, LOC105370541, IRAG1-AS1, SLC19A2, EVA1C, DPF2, DRC4, COG7, PNN, ABCC1, MTFR1L, RELL2, MRPS11, MYPOP, LOC105377899, CACNB1, SUSD5, COIL, ZNF595,
SMAD4, ZNF626, HM13, CMYA5, TMEM234, PTPN21, RSU1, LINC00907, GEMIN8, SNX1, ZUP1, RIOK3, DCAF13, IFFO1, SMG5, GOLGA7B, CROCCP2, WDR82, DCK, ACVR1B, MDH1B, POLD3, PNPLA8, SNW1, TPCN2,
GOLGA5, TSHZ1, ZNF566, NT5C3A, MRPL30, SAP30BP, HIF1AN, CPNE3, PLGRKT, GLYR1, NDUFA9, ATG16L1, CA5B, NEFH, FDX1, LOC105378837, CALCOCO2, CEP19, LOC105372778, LOC105374860, TMED3, LOC105377564, TATDN1, TAF4, LINC00626,
LOC105373850, UHMK1, LOC101927340, TM9SF4, LOC101929710, LOC105377211, B4GALT4, PAPPA2, PPP6C, LRSAM1, SIAE, LOC105378083, TRAP1, GRB2, LOC101927026, MAML1, FAM89B, FLCN, TMEM72-AS1, FBXO10, SCGB2B2, NMNAT1, ZBTB43, INTS4P1, THBS4,
RPL34-DT, KIF9, PIGZ, GRHPR, AIFM1, LRRC47, ZBTB40, TOMM6, HAUS2, FBRSL1, ZNF133, ZNF236, MAP3K21, RARRES1, CCDC40, TRMT61B, LOC220729, C16orf46, MAN2B2, LOC105374778, DTD2, MCM3AP, RESF1, ALG8, KATNIP,
TRMT13, TMEM242, ZNF714, LOC105374338, ZNF273, ST3GAL1, SCRN2, PPIL4, DPM1, LOC105377568, LOC105377994, SLC46A3

Down-regulated or lower (21):
ADD3, ARL6IP1, ATP6V0C, BACH2, CAMK4, DOK6, EEF1A1, FSTL5, GABRA4, GABRB1, KCNMB2, KIRREL3, LSAMP, MYRIP, NCALD, PDE8B, PDZRN3, PTPRG, SLC24A2, SLC44A5, SLC6A1
